Organism: Homo sapiens
Source: Harmonizome dataset CCLE Cell Line Proteomics
Set type: cell line
Association: gene-cell line associations by differential expression of genes across cell lines
Measurement: protein expression by mass spectrometry

Genes (345):
VPS25, WDFY3, SLC35E1, VWA5A, APOB, SHKBP1, COPRS, NT5C2, VPS33A, C1orf198, VPS4B, ERG28, ATG2B, FCF1, LRP4, TXLNA, DNAJB1, KCTD15, RAB3D, AEBP2, DIP2A, DHFR, TPPP3, DVL1, EXPH5,
ISYNA1, DYNC1I2, COG2, PTPMT1, RANBP3, PLG, HMCES, TRIM8, ZNF91, IQCB1, CDKN1A, ULK1, TRMU, CCDC97, ACTG1, SCRN2, NPEPL1, TPI1, HMGA1, RREB1, SACK1B, MMP1, GET1, RNF113A, IFIT5,
PFDN2, CRADD, ESRP2, CHMP5, SASH1, EIF2AK4, APOC3, SNX5, PPP1R15B, VPS29, CHMP2B, ITPK1, HGFAC, PIN4, MRPS31, CYP2S1, GAS6, RHOG, TMOD3, SETD1A, EXOSC10, SIPA1L3, UCKL1, CFL1, ERH,
ATP8A1, PITX3, ZBTB3, FRY, TRIM47, CORO1C, PPFIBP2, KLK6, STX3, RPL18, PHB1, GPX3, NR5A1, ZNF597, PAAF1, SMS, TJAP1, FKBP5, PRKRA, CRTC1, PPM1F, NUDT14, ZBTB11, PPFIA2, TRMT1,
AIF1L, AFF3, SLC6A15, CEP43, EFNA5, CLINT1, ACBD5, SNCB, FPGS, H1-3, SPPL2B, CHERP, RHOF, CBR1, CAD, FEN1, ACAD8, TICAM2, MOV10, CORO2B, FAM193B, NOAZFP, LIMA1, SNAP47, RPS27L,
RB1, CACNA1A, MAPK1, GMFG, ACTL8, C2CD3, MYL6, MRPS16, LIG3, ADSS2, PARVA, RFFL, RCCD1, TSNAX, CRKL, MIA2, CDV3, EVI5L, SPTBN1, FNIP1, MTHFSD, POMGNT2, RCE1, NOC2L, CHMP1A,
RAB35, CDC37L1, TSN, EHD1, NDFIP1, TUBG2, MLF2, YBEY, DNTTIP2, YIPF1, PPP3CC, RAP1GAP, CEP164, CWC22, GALNT12, NSUN5, FKBPL, RPS6KA2, PPP1R21, CST7, NFATC4, EIF3D, MANEAL, RAB8A, TBC1D5,
XRN2, USF1, CMTM7, CCDC85C, RAB3IL1, FBXL17, PPIE, CEBPG, WDR55, CEP89, AGAP1, COPB1, TRIQK, CDK5RAP3, CRLF3, BOLA2, S100A4, RPL3, UROD, ARID4B, HKDC1, VPS11, PARP12, FAM50B, UCHL5,
CSNK1A1, SLC25A10, TOR1AIP1, NOL8, E2F6, ALG8, ENOSF1, CCL13, SETD5, LSM3, HMGCL, PSMA6, RASSF2, SUV39H1, PPTC7, EIF4E, ITCH, MAP4, RRP12, TCEA1, ACP1, SMARCAL1, PDCD6IP, ICOSLG, BMS1,
GNAS, PRDX2, ERCC6L, PPP1R12A, SLC9A8, WDR89, ESD, FGFR1, SERPINB1, LCP2, KRT2, CNTN1, DOK3, OSBPL8, TERF2IP, TNKS, PPL, STK38L, ZFAND3, PMF1-BGLAP, KATNAL1, RRAGC, ZMYND11, SLC25A16, STK4,
PGRMC2, AP5S1, METTL18, GRK2, SEZ6L2, MEPCE, LAMC2, PHLDA1, BCL11B, VAMP4, GFER, UCK2, ALDH3B1, SLC3A2, QDPR, VAC14, KIF2A, ZNF346, KLC2, RIOX2, TPM3, PFKL, MRPL16, RUNDC1, NUMB,
SUN1, PDLIM1, UBE2V1, FOSL1, MMP15, SREK1, C2orf76, ZNF185, STMN3, USP40, MTIF3, ELP4, NOP56, RASEF, BCL10, MAT2B, RIPK2, NCK1, MPHOSPH6, PKP4, GMPR2, CTDP1, RABGGTA, PACSIN3, ATG16L1,
DCDC1, ALG13, ARL2BP, ARHGAP4, SOD1, TSLIG3C, EIF4G2, DNAJA2, TIPIN, TNRC6B, RWDD4, ANKRD13D, NSUN2, ARPC4, RPP25, EXO1, MEF2D, AHSA1, GART, TTL, UBE2M, AIMP2, KSR1, TCF20, SPRY4,
PPP2R2A, OGFR, RNF114, EIF2AK2, ZFP36L1, RNF170, UBE2S, GSDME, KIF2C, RPS24, VPS28, PRKCA, GLRX2, PSMA4, SLC25A5, APIP, FOXRED2, SPAG7, POLR3C, ATG14

Set: SAOS2_BONE
Osteosarcoma cell line (Cancer Cell Line Encyclopedia)
Link: https://depmap.org/portal/cell_line/SAOS2_BONE
